Organism: Canis lupus familiaris
Source: Gene Ontology annotations
Aspect: cellular component
Evidence codes: IBA biological aspect of ancestor; IEA electronic annotation; ISS sequence or structural similarity

Genes annotated directly (4):
- MYH2 (myosin heavy chain 2): located in, IEA
- RTKN (rhotekin): is active in, IBA | located in, IEA
- MYH9 (myosin heavy chain 9): located in, IEA; ISS
- ANLN (anillin, actin binding protein): is active in, IBA | located in, IEA

GO term: actomyosin contractile ring
A cytoskeletal structure composed of actin filaments and myosin that forms beneath the plasma membrane of many cells, including animal cells and yeast cells, in a plane perpendicular to the axis of the spindle, i.e. the cell division plane. In animal cells, the contractile ring is located at the cleavage furrow. In budding fungal cells, e.g. mitotic S. cerevisiae cells, the contractile ring forms at the mother-bud neck before mitosis.
Identifier: GO:0005826
Synonyms: CAR; contractile actomyosin ring
Parent terms: is a contractile ring; part of cortical actin cytoskeleton; part of cell division site
